GO term: positive regulation of podosome assembly
Species: Homo sapiens
Database: Gene Ontology annotations
Description: Any process that activates or increases the rate or extent of podosome assembly.
Identifier: GO:0071803
Synonyms: up regulation of podosome assembly; up-regulation of podosome assembly; upregulation of podosome assembly
Parent terms: is a positive regulation of protein-containing complex assembly; is a regulation of podosome assembly; is a positive regulation of plasma membrane bounded cell projection assembly
Regulates: positively regulates podosome assembly
Aspect: biological process
Evidence codes: IDA direct assay

Genes annotated directly (4):
- FSCN1 (fascin actin-bundling protein 1): involved in, IDA PMID:20137952
- TNF (tumor necrosis factor): involved in, IDA PMID:15220135
- IL5 (interleukin 5): involved in, IDA PMID:15220135
- CSF2 (colony stimulating factor 2): involved in, IDA PMID:15220135
